Organism: Arabidopsis thaliana
Source: AGRIS AtRegNet (part 2 of 4)

DAP-seq targets, PMID 27203113, continued:
FRU, AT4G18900, AT1G76270, DA1, PIF7, CYCB3;1, AT4G22592, RLP18, AT3G52170, EMB2795, CYP91A2, IP5PII, AT5G36937, CB5-C, AT3G56770, WAK3, VHA-A3, AFP3, RIN2, TRM7, AT3G09080, ATE1, TBL43, AT1G11380, UTR6,
AT4G37180, UBP1, AT1G33785, CIP111, AT3G49300, AT4G21630, AT3G19540, AR401, AT1G70505, AT3G58630, TET9, AT3G18870, SDT, AT4G13150, AT3G33172, AT4G26385, FED A, AT3G13800, IPT8, AT3G60490, PUB9, AT3G05155, AT1G43150, HB17, AT3G07320,
AT1G54750, GTA2, AT1G33450, eIF6A, AT2G15020, TWD1, UMAMIT14, AGL23, FLA15, AT1G63960, AT4G09880, AT5G07685, AT5G53780, AT3G03790, AT5G37200, AT3G29220, AT5G41620, AT2G08986, UNE12, AT4G00975, AT5G52410, AT1G62520, SHOT1, AT5G16567, FAR5,
AT2G37600, FtsHi1, AT1G34560, AT3G61660, AT5G05190, RBP47A, GLR3.6, PEI1, AT2G06912, LpxD2, AT2G27090, AT3G58590, ING1, MYB11, MES3, AT4G14020, SIB2, CDS4, REP, TBL33, AT2G38090, AT1G70518, AT5G53900, AT4G31985, AT5G14970,
AT4G21920, ACL5, AT5G43000, AT2G38180, AT1G04360, CYP711A1, AT2G22482, AT4G27240, BG_PPAP, AT3G60260, EMB2761, SHV2, AT3G54750, LTPG2, GLR2.7, AT5G60760, AT4G25315, GPAT6, AT3G58330, AT1G50330, RUP1, AT1G13605, IAA13, AT1G61920, AT1G01500,
FHL, AT4G22440, ALATS, AT1G79120, FLA17, AFB4, AT4G38120, AT1G06890, EXL4, AT4G06536, GR-RBP3, PEPC1, IAGLU, AT1G36942, KNAT7, NAC077, IPK2a, AT1G48220, FIO1, AT4G07583, AT5G62140, AT5G01350, AT1G18871, AT3G52710, AT3G05230,
PSRP2, bZIP2, MYB37, AT3G49350, AT1G60750, AT2G15850, AT4G13040, CES, AT1G15757, AT2G38680, AT2G40980, AT1G54620, AT1G79470, AT2G16450, AT1G80200, AT5G48510, LPP2, MEE23, AT2G28660, AT2G43320, PAP1, AN3, AT1G69572, ERG28, CHX3,
VSR7, SBT4.12, AT5G28176, AT5G24320, AT1G23340, AT3G46206, AT1G73630, AT5G16280, AT2G47740, AT3G03240, AT1G80745, AT5G22090, ATL63, AT4G27900, CBSX5, ACT1, PARG2, FAF1, AT4G20040, AT4G16444, AT4G23380, AT4G05632, AT4G19220, AT1G57610, LCR23,
AT2G33435, AT2G29510, AT1G35365, AT3G06160, AT4G07720, TIM8, AT5G56790, AT3G33091, AT3G23860, AT5G05230, AT4G03140, AT5G46080, AT1G49260, AT5G24430, CYP86C2, Phox3, AT2G16250, AT2G45390, AT1G26380, AT5G51812, AT4G02800, ASPG1, WRKY23, HMG1, PXY,
AT5G62900, GulLO3, LEW1, AT5G41800, AT5G37130, SUVH9, RHS8, XIP1, AT2G44210, AT4G31351, CYCB2;2, AT2G17442, AT4G37550, AT3G55566, AT4G36790, LRX3, LNG2, AT3G44230, AT5G10990, AT1G53380, AT1G25570, EDA12, AT2G44940, AT3G18020, RABG3A,
AT3G16180, ABCG3, AT4G34600, ATMND1, ATSDI1, WOX5, AT5G49100, AT4G13360, AT2G12910, EXT3, BPM3, AT3G30520, AT3G01810, ATBRXL2, AT3G09980, AT1G02490, AGO1, AT1G11925, AT1G68585, AT1G11220, AT3G33025, OMT1, HSP81-2, AT2G05580, AT5G62890,
LPR1, AT2G16670, ARP4, AT5G43030, ADS2, AT1G17090, ASHH1, AT2G29970, HVA22J, OFP8, ESC, EDA10, AT1G50880, AT5G44350, BGAL2, APRL6, SPL15, SMC2, AT5G60800, FUR1, ATH1, AT5G16300, AT5G27900, AT5G43420, PERK14,
AT3G43431, AT3G55020, AT4G16500, AT3G28295, AT4G10655, EMB3006, AT5G28600, AT1G36936, SKOR, emb1579, AT5G24260, PHYE, AT5G38440, AT3G07380, RGTB2, AT2G23710, COAD, DML2, AT2G30090, BZIP27, AT2G14290, AT5G59000, AT1G43883, AT4G02200, AT2G12450,
AT4G32640, AT2G14870, KUP5, AT3G13310, SCPL49, AT5G65440, AT2G36770, AT4G33150, AT5G45720, AT1G77145, XLG3, AT3G01430, AT3G61520, AT4G03635, AT1G78200, AT3G43610, PUP4, PEN1, PTI1-4, GALT1, BBX19, RBL14, GILT, FTSZ2-2, GRF6,
AT5G59390, WIH1, AT2G12760, AT3G11385, PAT1, AT1G54460, AT1G09040, AT4G16180, AT2G15270, AT5G25615, AT5G48500, TAF2, AT4G05581, TPR9, AT1G76550, AT1G67820, AT4G32600, AT3G21480, AAP1, XTH9, SEH, VHA-A1, ZIFL2, BCP1, AT2G03970,
SULTR4;1, CAX4, DABB1, AT5G12150, CAM5, AT2G31620, RAC10, AT3G57340, ABCF1, AT1G69350, LPD1, HOL1, AT1G24792, AT1G69400, TBL42, AT5G18710, AT3G16330, AT3G28918, SIP2, AT1G49000, BGAL14, AT4G11630, AT5G60160, AT1G42650, MEE62,
AT1G23700, AT4G12810, AT4G14743, AT2G34530, AT4G01990, AT1G06149, AT2G34360, AT1G69360, AT3G24240, AT3G59440, HO4, AT4G38790, AT4G29640, AT2G22807, AT3G54070, AT3G25640, AT3G28155, AT4G34660, AT3G47070, NIG1, AT5G65130, AT3G28810, SYP73, AT2G24255, AT5G34560,
AT3G04970, AT1G17200, AT5G08460, MPK18, AT3G32115, AT3G60790, AT4G02425, KUP11, AT2G16015, AT3G17380, CYP78A5, AT4G05160, AT3G62640, AT1G80940, UBC35, AT4G26600, ML1, AT1G65295, AT2G19050, AT3G51130, AT2G07042, AT4G16105, AGD6, MYB66, AT1G65875,
AT1G65010, TLP7, CLE44, CLE7, AT3G22968, AT4G30500, AT1G23440, AT1G28740, AT1G13195, MAML-4, AT2G29660, TRN2, AT4G02450, AT5G33253, FBH2, KP1, TTA1, AT2G44130, AT1G54220, APL4, SPDS1, AT3G62790, AT3G14120, AT3G23470, AT3G10015,
AT3G46690, RIP2, SAC51, AT4G35660, AT1G68580, AT1G07480, AT3G11060, AT1G67785, AT5G42730, WAK1, AT1G15670, LHCB2.3, WAT1, AT5G59660, AT2G39805, AT1G48840, AVP1, ABCD1, ELO1, AT1G78810, SEX1, AT5G67460, NHX6, emb1974, AT2G17723,
GIS, AT1G36922, ZPR3, CERK1, AT1G27200, AT5G51260, UXS4, AT1G79070, AT3G59180, MIR394a, DRM2, AT1G76190, AT2G07710, AT1G44740, AT5G35339, AT4G23040, AT1G31319, AT2G26600, ROC7, SEOR1, RK1, TBL37, RH1, AT2G01970, AT5G58120,
AT1G21810, AT1G77610, UMAMIT30, AtIPCS2, AT5G32037, AT1G05520, AT1G54820, AT3G58320, AT5G17000, HB-7, AT5G01720, AT5G14530, AT3G51400, SNX1, MYB84, ROT3, AT5G04267, BGAL12, MKP1, AT5G18430, AT1G65240, ENOC, ALN, AT2G45300, AT2G23360,
AT1G72580, AT2G14440, AT1G04790, FPF1, AT1G34530, AT3G43090, UBQ10, AT1G15490, AT5G47050, AT3G53690, AT3G13610, CRF10, AT2G41600, AT4G36840, AT2G28410, LCR19, WRKY53, AT5G56544, AT3G54500, AT2G32970, AT1G21065, CLE20, AT2G12408, PLDGAMMA1, AT3G62270,
UBQ12, ABI2, PRK2A, AT4G11160, CAND1, AT1G54790, AT5G38212, PAP27, AT1G67590, AT1G68500, AT1G22010, AT1G58320, WNK2, ALPHA-VPE, TMN6, AT2G04036, AT1G01390, ICE1, AT5G13090, HYR1, AT3G59800, AT3G33151, AT5G02480, AT1G77600, AT2G28590,
AT3G05760, AT5G60430, AT2G34890, AT2G22730, AT2G10900, AT2G28310, DL1E, AT2G07788, CYCP4;1, AT2G16225, AT3G44980, AT1G21140, SPDS2, AT4G01960, AT4G31290, COI1, CLP2, COL4, AT3G44955, AT3G33055, AT1G31760, AT5G59260, AT1G62130, AT5G17460, NRT2.3,
AT2G27775, MES15, AT5G53540, ACA4, AT5G45120, TCP10, VIIIB, MYB79, AT1G80690, AT1G66660, AT2G06760, AT1G24320, AT1G69190, AT5G46620, AT2G42970, AT4G22730, ROPGEF14, AT1G33700, WRKY66, AT5G60750, SKS6, HIPP21, AT2G41580, LNO1, PRMT3,
AT1G27750, AT4G24860, AT1G51050, AT2G48160, AT2G45220, SEC6, EMB1080, MIR161, AT1G75990, AlaAT1, AT1G21160, MEE15, AT3G58610, AT2G44070, AT4G31430, KINESIN-13A, NRPD1A, AT1G14480, AT5G04680, AT5G37210, AT2G31215, AT2G07180, AT4G24550, ERO2, GAE4,
GAUT7, AT3G07270, AT5G47170, AT3G50850, AT2G40640, AT2G10253, AT3G53965, CSLD2, AT4G03063, GATA19, AT3G26742, PAD1, DYL1, AT1G47390, AT1G43624, AT5G64710, AT5G09890, ZIP6, AT5G21090, AT5G16230, AT5G44450, AT2G13115, AT4G06595, AT2G26450, AT5G02435,
IGMT2, AT5G47160, AT4G01700, SDG4, LCR39, AT1G43570, AT1G64235, GLU2, AT1G23100, AT2G10980, AT4G07540, AT3G16230, CCP2, ALE1, AT2G29150, AT5G05090, AT1G51300, RIC2, RGP2, ST4A, LUL4, AT1G14130, AT3G27250, AT5G44520, AT2G16810,
AT5G57345, LOG5, AT5G28886, CSD1, AT1G32520, AT1G07300, XERICO, AT1G24350, AK-HSDH II, AT3G21970, AT4G08910, NAC028, AT3G59210, AT5G56990, AT5G10570, AT2G25650, AT4G16807, AT5G55565, PLP8, AT2G03570, AT5G36300, TLP-3, AT1G64540, MTACP-1, CH1,
NST-K1, AT2G13450, AT1G36670, AT1G51355, AT5G09800, UGE1, AT1G77570, TLP10, GA2OX4, AT2G31850, YAK1, ITPK4, AT5G08440, FRA1, AT5G57150, AT5G50450, AT1G55800, AT5G50340, CPK22, PAL4, AT2G38610, AT5G65687, KCR1, AT2G32640, AT5G08670,
AT1G02360, AT2G16760, AT2G34670, AT3G21910, CYCA2;3, AT3G12880, AT2G25270, AT2G26230, MAB1, AT3G46110, AT1G73170, AT4G05494, IRX15-L, AT3G29774, AT1G60330, DAG2, PGL4, AT5G11840, AT3G28600, ATK5, CHR4, AT1G51670, TGA9, AT1G73580, AT3G24700,
AT2G36690, CID3, AT5G02460, AT1G15015, AT5G28487, XBCP3, RGF8, PMEPCRA, AT4G12360, AT3G03580, AT5G10040, AT1G32250, AT5G55040, AT5G10820, Toc90, AT5G25240, AT5G40130, SRO1, AT2G31940, AT5G66600, AT5G06260, AT5G57170, APM1, AT2G04290, AT3G53550,
AT2G15710, AT5G14920, AT2G44255, EBS1, AT4G27890, AT1G61850, NAC052, CYTC-2, AT3G24680, FLS2, MIR834, SON1, AT1G62766, AT3G33058, AT1G44120, TT7, AT5G08630, AT1G58590, LRR XI-23, AT5G45170, AT1G23240, AT5G08430, PRK4, MIR168b, SCL13,
MPB2C, DOT5, AT2G13128, PRP40C, AT3G42140, SYP42, AT1G72960, AT3G53560, AT2G16240, PFK4, PME3, TGG1, AT1G29290, AT5G41750, AT5G55855, AT1G02070, AT5G43800, AT3G25190, AT4G07675, AT4G11560, AT5G57887, AT3G50651, AT3G16070, AT3G50800, AT5G06400,
AT5G34770, AT5G67090, PPI2, CYP702A7P, OPR3, AT1G70390, AT3G44820, AT1G09460, MHK, AT3G25597, AT2G40770, AT2G40390, NAC001, AT1G29000, AT5G41180, SERAT3;2, AT5G63100, PLP6, LOG4, AT5G59790, AT3G48550, AT5G25840, AT3G13335, SPC98, AT1G19860,
SERAT1;1, AT2G48030, BSMT1, AT5G60400, AT4G13992, SAB, MEE29, FTRA2, POLH, AT1G64450, AT1G09500, AT3G06920, AT5G53500, AT1G12630, AMT1;2, FRO1, TMT1, bHLH104, AT3G13820, AT3G28700, NAM, AT3G02750, AT4G08039, AT3G45810, AT4G05540,
UBC30, AT1G35300, AT3G59110, AT4G26130, AT5G67630, HOS15, AT2G25220, AT1G34590, AT1G10820, AT2G03350, AT1G30860, AT3G15470, HCF208, AT3G27210, AT2G39420, CMT2, AT3G49790, EDA5, AT5G58110, AT4G07795, AT1G25530, AT5G09445, AT3G43850, RIP5, AT2G13830,
CRF3, AT3G29265, AT1G27660, ZFP3, DFB, MEE55, AT2G24170, AT5G13181, AT3G22870, AT5G15680, AT4G33170, AT5G35935, AGP25, HSL1, AGL77, AT4G06596, TPS1, AT4G01240, ZCF125, AT3G57030, AT3G31915, AT2G11630, ABCA2, AT5G06610, LTI78,
AT4G27640, AT5G50150, AT3G45093, CPL3, AT1G71970, MED21, AT1G61860, PBRP, AT4G32290, APG7, IQD28, TPLATE, AT2G28580, NRPA1, LTI30, AT1G78865, AT2G10960, AT1G49930, AIL6, NCED4, AT5G20760, U2.6, AT1G77855, AT3G28840, PEX11D,
TPS04, AT5G53486, MNS2, AT2G37130, Cand7, AT3G43635, AT5G23460, CYP72C1, AT5G24060, RAP74, ACT9, AT5G52800, HDA7, AT3G31960, AT2G17110, AT3G22022, AT1G57760, NRT2:1, AT2G14730, AT4G14990, AT5G18550, AT3G42680, AT5G65000, GSTU5, CEF,
AT2G25310, AT5G20700, AT1G29080, AT5G48660, SPL, AT1G06450, AT3G19035, AT1G26290, AT1G14990, AT5G32726, FUT3, AT4G33110, AT1G72840, AT2G11880, AT2G21220, AT1G16870, UGT85A7, AT2G37420, AT1G60890, AT1G32670, AT1G16022, NRB4, AT5G46730, AT1G75900, AO,
AT3G10880, LPLAT2, PCR11, AHP3, AT5G46120, AT2G22620, AT5G59350, AT1G62480, AT5G08240, AT1G49460, SDH4, Hop1, AT3G29075, GPT1, FOLK, AT2G07160, AT3G43524, UGT73D1, AT3G24750, AT4G36970, AT3G45256, AT5G39250, AT2G29770, AIR3, APT2,
CIPK12, AT1G73650, NIMIN-2, AT1G67060, SWEET4, NRPC2, CLE19, AT5G41100, AT2G05980, RFR1, AT1G27921, AT1G11700, CPK18, AT4G29035, AT4G08530, AT5G57770, AT5G52020, DEG2, GRP3S, AT3G15120, ABCG41, AT2G18969, IDD12, AT2G46940, AT1G58410,
AT3G27883, AT2G05150, AT2G24230, AT1G10300, AT3G28560, VPS41, AT2G38240, AT5G11020, AT4G10150, AT3G15480, TBL32, AT2G39445, AT2G12320, TRM14, AT4G04730, KCS13, MYB61, AT3G24740, LAX1, SOS2, CAT2, AT5G44660, AT1G73850, AT1G43060, BR6OX2,
PK1B, AT2G24735, RLP19, AT2G25530, MPK19, AT3G15670, emb1187, AT1G53163, AT3G05540, AT3G28315, AT5G18920, LBD11, AT1G36040, AT3G45080, VPS26A, RLP9, AT4G04940, AT3G22270, AT3G20920, AT1G18470, AT5G15845, AT4G03950, AT3G18777, AT1G62870, AT1G78230,
APK3, RABA1g, AT1G43770, TIR1, AT1G56420, AT5G48780, AT2G18890, AT1G42924, BAM1, AT4G29960, E2F3, AT1G13340, LSM3B, AT3G23605, AT3G44330, AT5G62910, AT2G35030, AT3G58310, AT5G16360, TZP, GUT1, AT3G05345, MSL9, AT5G14090, AT2G32320,
AT1G72870, AT1G36732, AT2G19540, AT5G40960, APT3, AT5G10130, MIR396b, AT1G30757, RD21B, NAC073, FTA, AT3G29180, AT1G43300, BCAT-1, ARK3, TLP9, AT1G65510, AT4G00872, AT5G26330, MIR166e, BTS, AT1G58055, AT4G14820, KRP2, AT1G16550,
AT1G61740, AT1G24620, AT1G49440, AT4G07825, PA200, AT4G03695, CYP79B3, AT2G10420, AT1G32390, AT4G07339, COX17, AT4G24030, LOV1, DRIP2, AT1G11030, PGL1, AT4G08593, ARF19, AT4G01780, AT1G66510, AT1G33300, BT1, CLH2, AT4G09455, AT5G61140,
AT2G41710, Tic62, AT5G62770, QRT3, AT4G15715, AT1G36480, AT2G41480, AT2G19420, AG, AT4G21437, AT4G20230, AT5G45570, AT5G51770, AT4G39790, AT5G19700, AT4G20930, NIT3, AT3G13740, MYB3R-4, AT4G40050, AT1G14686, AT3G26140, AT5G04350, AT4G36750, AT1G76280,
ABCC1, AT3G03070, OVA1, AGL91, AT4G33590, AT1G69250, AT5G04120, AT5G05840, AT2G13060, AT2G40050, AT5G67350, KMS2, AT3G55410, AT5G17847, AT1G24212, AT4G17565, CYT1, AT5G21030, AT1G51080, AT1G28323, AT3G62050, AT2G28507, AT4G08280, AT5G03640, TT12,
AT2G42860, AT3G59720, AT3G45820, NRT1.1, AT4G08596, AT3G56760, AT3G59430, SEP4, SRF2, AT3G14860, PIN8, AT3G30455, AT3G11960, MYB104, AT4G36470, AT3G02080, AT1G24210, AT3G03770, MAPKKK5, AT1G20530, TAP38, AT5G12920, MEE18, AT1G76660, MIR172a,
QS, AT1G54240, AT4G39900, AT1G21835, AT2G25500, CDPK9, HWI1, AT5G05830, AT3G50130, AT5G22620, GASA1, AT1G62490, AT4G35120, IDN2, LOJ, PIP5K2, ARF16, AT5G50012, DMR6, AT5G32616, AT5G36296, AT1G66210, ZF14, AT5G08650, ACS6,
AT4G38670, AT1G17345, ADG1, AT5G40600, AT1G80850, AT3G30345, MIR167a, AT2G05830, AT4G22740, AT5G22430, MT2A, RR21, AT4G30330, AT5G48620, AT1G55475, AT5G20800, AT1G31175, AT1G49850, AT3G06770, AT4G13505, PSD3, IMPA-6, AT4G38350, AT3G07790, AT4G06612,
AT1G31990, AT4G37290, mSFC1, AT5G38460, BGLU6, JLO, AT5G28535, AT4G37860, AT2G28460, MYB50, AT5G43210, AT3G29078, AT1G04210, CDT1A, AT1G49900, AT1G11112, AT1G79245, MSS1, AT5G43403, RIC7, BBX29, AT1G52565, LCR60, SNM1, GulLO2,
AT4G15670, HDH, ATSMC2, AT4G26540, AT4G17370, AT5G63630, MIR402, AT3G29755, AT5G17660, HAT9, PUB29, AT3G62580, QUL1, AT5G41380, AT4G02055, AT3G63070, AT4G08868, AT1G68862, VIT1, SMU1, AT2G41905, UBP1A, AT4G17310, AT2G22420, CYP86A4,
GPP1, NADK1, AT5G14890, AT3G21690, AT3G28370, AGP22, AT3G42545, mMDH2, AT4G33160, AT3G43832, AT4G16451, AT1G21510, AT5G07790, AT5G25500, COP9, AT2G40990, AT2G38350, AT4G11290, AT5G53770, AT4G01590, AT3G06340, OFP17, AT5G18450, AT3G45730, AT1G42852,
CUC3, AT3G52905, NAT8, AT5G64650, G6PD5, AT2G07300, AT5G07940, AT5G19480, AT3G07920, AT4G36150, SHA, AT2G43160, AT2G02910, RAT5, AT5G28785, AT5G50111, AT2G47890, AT2G14940, AT1G14910, CWINV2, AT5G19670, ZIP7, ATK4, AT4G30150, AT3G32047,
PLL1, AT4G29600, AT4G19200, RHA3B, AT1G71020, AT1G15130, PDE135, AT4G10613, AT5G38895, TH1, AT4G27340, AT5G44720, VAMP721, AT3G22160, RTFL2, AT3G12545, AT3G31310, AT5G44080, AT5G44150, AT2G24696, AT1G43000, AT1G80610, YSL5, CDF2, WRKY2,
MIR173, AT4G11320, AT3G12370, ABCC5, AT1G63480, AT1G63855, AT2G28690, AT3G30703, AT1G72416, ALL1, AT3G32925, AT3G12020, AT1G45150, AT5G52070, AT1G11930, AT2G27270, AT4G24050, AT4G04460, AT3G18580, AT4G28800, MYB68, AT1G75760, SWC2, AOP2, MAP1D,
AT3G08670, AT1G50970, AT5G57580, UCC2, AT4G23350, CYCA1;2, SWEET13, AT5G43720, CAD1, AT5G47928, PHT1;2, AT1G30925, AT3G42433, emb1379, AT4G21780, AT1G75620, AT5G65305, AIG2, AT2G41820, AT2G22320, AT4G19095, AT3G19274, UMAMIT32, SK4, KLCR1,
AT4G00250, AT3G21540, AT1G36890, AT2G06040, MLO14, ULT1, CRCK3, CDI, AT3G19030, AT3G12981, PAN, PROPEP5, AT2G35360, LOX6, AT3G28350, AT5G44470, AHL19, ABCI14, PP2-A14, AT1G54600, AT1G71695, AT1G36580, LHT2, AT3G22142, AT3G45275,
AT3G63460, AT1G24650, AT3G49230, AT4G12240, AT4G39985, ABO3, AT2G42550, AT1G32860, AT1G19370, AT4G15160, AT3G28770, AT2G15010, AT1G76360, VEL2, PLL4, AT3G52055, LCR69, CAM8, UMAMIT31, AT5G20810, AT4G00530, AT1G16220, AT2G42470, AT1G69170, AT3G31450,
AT3G22580, AT5G01480, RR22, DL3, AT4G37950, DSEL, AT4G38520, AT2G14830, MIR399c, AT2G39630, AT1G07985, AT2G40910, AT2G35612, AT3G57970, AT5G40490, RIE1, AT5G48200, AT1G67160, AT2G23530, CBF4, AT4G26210, AT5G36280, NPH4, ARC5, CHX18,
ETL1, AT1G58025, PAPS3, TPPD, POL, AT5G65220, AT5G57840, AT3G59068, GTR2, AT5G26730, CDPK1, ZAT6, AT2G15500, BGLU7, AT2G01310, AT5G53320, LCR67, AT1G03365, AT4G40045, AT1G71360, ABCA9, AT1G78420, mtHsc70-1, AT3G59340, AT4G31010,
AT5G22210, AT1G70220, APX3, AT5G61330, MTM1, AT3G06590, AT3G27700, AT3G23160, LAC8, PAE2, AT3G23960, SCRL16, AT5G26280, AT1G62045, AT4G16410, AT3G23175, AT5G49215, AT2G27130, AT5G09876, AT1G22060, AT3G58880, AT2G35170, AT5G40316, XPO1A, XTH31,
HSI2, ADK2, AT1G71070, AT1G64385, AT2G23790, UMAMIT42, AT3G17740, FUT2, AT4G39840, BBD1, ARF10, AT5G63941, AT5G07322, AT5G25475, AT1G42460, UBC9, AT1G76600, AT3G26380, AT4G03813, XGD1, GTL1, AT5G53592, PID2, AT1G08590, FLS1,
AT3G59580, AT3G02290, POP2, IDD5, AT1G48090, AT4G01897, AT5G56890, AT1G65352, AT3G29130, AT1G50730, ALDH2B7, AT1G17680, XIF, AT4G22545, AT1G17340, AT1G16750, AT2G02880, AT2G13940, AT3G51090, RLP52, AT1G59740, AT2G30000, AT3G43357, NAC048, TPR5,
AT1G36010, AT5G33270, AT1G24130, RDR2, ACS5, RPL12-B, AT3G43352, WOL, ZTL, AT1G62310, PPOX, AT3G15710, AT3G51057, AT5G38270, AT5G51470, AT2G11870, AT1G20875, AT5G43066, AT1G56220, AT4G17660, PUB18, AT3G54780, AT2G40520, AT3G01350, AT5G15300,
AT1G05990, TLP8, AT3G14360, AT1G51400, AT4G03835, AT3G24615, AT2G05540, AT3G07568, AT1G51980, ABCC8, AT1G07210, AT2G07030, AT4G24420, AT3G06778, AT3G13227, AT2G34120, AT1G61093, AT5G19960, AT1G06710, ETT, MSH3, LHW, AT1G10900, AT1G65810, AT3G60450,
AT4G13400, LOG8, LPA1, RHM1, AT5G14710, AT4G34220, AT2G38410, AT3G59230, OSM34, AT4G08860, ILA, AGL82, AT5G33280, AT3G14170, TUB2, AT3G58210, AT2G47480, BLH1, WRKY39, AT1G17910, AT5G43196, AT3G60800, MIR865, AT5G51680, AT3G24535,
AT2G03510, AT2G11040, PGP1, AT2G05910, AT5G37310, AT4G16442, NRPA2, AT1G74630, AGL104, GAMT1, AT4G05030, AT3G56470, TPS5, AT3G50808, AT5G34852, AT5G64343, AT3G45200, AT1G21090, AT3G03930, UBC2, AT3G01472, AT3G14920, MYB78, AT3G14431, AT1G28135,
AT2G05270, AT5G08680, SPHK2, AT4G17250, LBD15, EP3, AT2G15100, CCB3, AT2G18480, AT2G31820, AT4G21605, AT1G68360, AT3G18430, AT2G40580, VRN1, AT1G54440, YUC4, AT1G61105, AT1G05140, RK2, RAC6, WRKY25, AT5G40040, AT4G35130, AT5G08505,
AT3G29120, IAA18, AT3G48060, AT1G47465, NIT2, AT3G28695, LOX4, AT1G24580, TRA2, AT5G66820, RDH2, AT2G24617, EDD1, AT2G10602, AT5G26670, PMR5, AT5G52882, AT1G67480, AT4G11550, AT1G80450, AT4G36530, AT1G46192, AT1G19840, MCA1, AE7,
AT3G61947, RLP13, LINC3, LCR84, WRKY36, AT1G07440, AT5G24840, AT1G34904, AT5G51790, SSP, CXE17, AT2G22760, AT3G43980, ROPGEF13, TRX5, IDD11, AT5G26630, AT2G20142, AT5G20580, KAC2, AT2G43795, AT2G04250, CB5-E, NAP1;3, AT1G13380,
AGD2, AT3G58370, AT1G23205, AT1G43330, GAE5, IQD29, AT4G12820, ECH2, AT3G20155, AT3G30685, AT1G69526, HAP8, AT3G18470, AT5G08075, AT1G64355, AT3G48900, AT1G06550, AT2G19825, AT3G07500, AT3G49142, STI, AT1G02391, EMB1241, AT5G22850, AT1G14345,
AT4G02940, AT1G70990, EMB2758, AT1G31220, MYB6, TBL14, AT5G55530, BSK8, LCR, AT5G57126, JRG21, GDPD4, SAC3B, AT3G30640, AT1G75060, AT3G50680, FRS4, CSR1, AT1G10385, AT4G19750, ABCG25, AGP5, AT2G21680, AT5G54170, PGSIP3,
AT3G12850, PGP10, MYB108, AT2G36520, GS2, DXR, AT4G27590, AT1G26860, AT3G25660, VCL1, AT4G00305, HIPP27, VPS28-1, AT5G25440, AT2G37910, UBC6, AT1G76620, AT1G62970, AT4G10420, ELF6, AT3G12040, AT4G02100, GLX2-1, SIAR1, AT1G11660,
SAP130a, TAS1C, AT1G80000, NAC100, AT1G51172, ABCC4, CSLG3, MSR1, WIH2, AT4G00165, AT3G13630, HB21, AT1G71760, AT5G20885, AT1G22160, AT5G04480, NAC036, AT5G38170, AT4G16008, ECB2, GSTU25, AT2G04220, AT1G52990, AT4G04680, VAMP725,
GID1B, ABCA4, OLEO3, AT1G48900, AT4G18180, AT4G22980, AT1G55960, AT3G55470, AT1G54410, AT5G24580, KNAT6, AT4G30170, ABCI9, PATL1, HVA22F, AT5G23370, AT2G10570, AT2G35880, P5CS1, AT5G45850, AT3G04920, AT3G25910, AT3G29739, AT1G12380, ADNT1,
AT3G23420, AT1G64140, AT5G51110, MYB105, AT3G02010, AT1G01305, AT3G27410, AT1G57790, AT3G15357, AT1G04985, AT1G04800, AT3G13560, APT4, WRKY74, AT5G29015, AT5G66817, AT4G33420, AT1G30690, ABCG38, AT2G03980, AT3G48510, AT3G22410, KASI, RD21A, AP4.3A,
ROPGEF10, AT3G59730, emb1027, AT5G63690, AT2G07520, AT5G48220, AT5G32702, AT4G23720, AT4G25160, CYP707A1, MYB31, OZS1, AT4G13200, AT1G10610, AT1G75230, GSTU27, CER7, AT2G40004, AT3G59670, AT1G24640, AT4G27620, AT1G36110, AT2G17970, AT4G35750, WLIM2a,
ASA1, AT3G58760, AT1G61650, AT5G27885, AT5G20940, HRB1, AT5G49440, AT1G61350, AT5G61495, AT4G25980, IPT2, DIR1, AT5G09540, ZIP1, RAP2.4, EMB2759, BIP2, AT1G63010, AT5G08010, DDI1, AT2G16870, AT1G20970, AT3G50590, AT5G04880, AT4G22170,
MIR164c, UMAMIT16-psi, AT3G29510, LRL2, AT4G17670, BAM3, AT2G03930, MPC, PUX4, AT4G19500, AT3G24190, KMS1, RPN10, AT4G38760, AT4G01516, ATCHR12, AT2G16420, AL4, AT2G46455, AT3G49220, AT5G37140, AT3G43432, AT5G64030, AT2G16535, CHX24,
AGAL2, AT1G78820, AT4G33770, IQD14, ERF38, AT3G06330, AT1G44770, AT5G42620, AT2G15045, AT3G16220, HEC2, AT1G05640, AT3G43880, AT1G33740, AT4G01895, AT5G58530, AT4G39240, MTHFR2, AT2G02190, HAC1, ATK2, PCR1, AT1G44990, PIP5K1, AT4G19740,
AT2G41745, AT4G31410, AT5G59130, AT1G01450, AT1G69210, RLP46, AT2G26810, AT1G59885, AT1G08350, MLO1, AT1G10717, AT1G01150, AT1G68080, AT5G39380, AT5G01365, AT1G01540, AT3G14460, MYB26, AT1G32030, PAS2, CYP722A1, AT5G65207, AT5G09580, AT2G39870, AT4G32700,
AT5G04885, JAL34, HUA2, AT5G65660, AT5G34847, RAD51, AT2G22650, AT1G11265, AT3G25727, NRT1.7, AT5G14410, AT1G07690, AT4G18250, PP2-A1, PHYA, FP3, AT1G74730, AT4G09340, AT5G35118, AT1G27620, AT4G07524, MYB87, UBP27, AT4G28811, AT5G59540

Transcription factor: AT1G29160
